# PVWR(WBbt:0004064)

Organism: Caenorhabditis elegans
Source: WormEnrichr library Anatomic Associations WormBase 2018
Set type: genes associated with an anatomical structure

Genes (12):
ceh-14, dhc-3, dkf-2, flp-2, flp-22, flp-7, inx-7, kal-1, ntr-1, ntr-2, tor-2, unc-9
